Organism: Arabidopsis thaliana
Source: Gene Ontology annotations
Aspect: molecular function
Evidence codes: IBA biological aspect of ancestor; IPI physical interaction

Genes annotated directly (5):
- DPB2: enables, IPI with TIL1 PMID:16212602
- CDT1B (CDT1-like protein B): enables, IPI with DPB2 PMID:22773747; IBA
- AT1G79950 (RAD3-like DNA-binding helicase protein): enables, IBA
- AT4G14970 (fanconi anemia group D2 protein): enables, IBA
- CDT1A (CDT1-like protein A): enables, IPI with DPB2 PMID:22773747; IBA

GO term: DNA polymerase binding
Binding to a DNA polymerase.
Identifier: GO:0070182
Parent terms: is a enzyme binding
